Set: Multiple malignancy
Species: Homo sapiens
Database: Enrichr library DisGeNET
Set type: genes associated with a disease
Resource: https://www.disgenet.org

Genes (175):
ABCG2, ADGRL4, AIRIM, AKT1, ALDH2, ANTXR1, APOB, AURKA, AURKB, AURKC, BCAR1, BCL10, BCL2, BCL2L1, BHLHE41, BLM, BMI1, BRAF, CASP3, CAV1, CCN1, CCNA2, CCND2, CD151, CD24,
CD274, CD44, CDK1, CDK2, CDKN1A, CHEK2, CLGN, CLPTM1L, CLU, COMMD3-BMI1, CSE1L, CTNND1, CTTN, CXCR4, DAB2, DDIT4, DEK, E2F1, EGFR, EGR1, ELF5, ENPP2, ERBB2, ERBB3, ERG,
ETS1, EZH2, FAM110B, FASLG, FOXM1, FOXQ1, FSD1, FSD1L, GABPA, GLB1, GLDC, GLI1, GLIPR1, GNAS, HIF1A, HOXA10, HSP90AA1, IGF1R, IGF2, IL24, IL6R, ILF2, INSR, IP6K2, KDM1A,
KLF10, KRAS, LILRB1, LOC102724594, LPA, MAP2K7, MAPK8, MBD2, MCL1, MED12, MERTK, MET, MIR122, MIR206, MIR210, MIR218-1, MIR218-2, MIR34A, MMP1, MMP12, MMP14, MMP3, MTOR, MYC, MYCN,
MYO10, NACC1, NCOA3, NDRG1, NEDD9, NFE2L2, NFKB1, NLRC5, NME1, NUCLEOLIN, PBOV1, PDGFA, PDXP, PIAS1, PIK3CA, PIN1, PITX2, PKM, POT1, PPP3CA, PRDM2, PRKDC, PRMT5, PROM1, PSMD10,
PSME3, PTEN, PTPN11, PTTG1, PTTG1IP, QKI, RAD51, RARB, RFC3, RING1, RNF2, RPL39, RPS6KB2, RRAD, SETD2, SIRT3, SIX1, SLC12A9, SLC22A3, SLC2A1, SLCO1B3, SLIT2, SLIT3, SMAD4, SNAI2,
SOX10, SP1, SQLE, SRA1, STAT3, STEAP1, STK11, TCF4, TCFL5, TDP2, TERT, TGM2, TIMP3, TMEFF2, TMPRSS2, TP53, TTK, U2AF1, UCK1, USP28, VEGFA, WRN, YAP1, ZBTB16, ZNF395
